Pathway: Succinate Signalling During Inflammation
Species: Mus musculus
Database: SMPDB, Enrichment Map gene sets
Identifier: SMP0084634
Note: members projected from human orthologs

Genes (13):
Creb1, Prkca, Mapk1, Chuk, Ptgs1, Nfkb1, Mapk11, Nos3, Sucnr1, Mapk3, Ikbkg, Plcb1, Ikbkb
